Gene set: glycoprotein biosynthetic process (GO:0009101)
Species: Caenorhabditis elegans
Database: WormEnrichr library Coexpression Predicted GO Biological Process 2018
Set type: genes predicted for the term from their co-expression with genes already linked to it

Genes (200):
unc-3, acr-10, unc-98, ceh-22, cav-2, wrt-1, plpp-1.2, qdpr-1, mks-2, unc-30, T09E11.10, srh-244, acr-11, glct-3, peb-1, glr-8, col-105, hlh-13, R07B7.9, W09D10.5, bus-8, srh-219, mks-3, dct-14, hlh-15,
phy-4, spon-1, ceh-31, ifta-2, ehn-3, bbs-2, twk-35, tmem-218, ceh-28, abcx-1, ttx-1, ceh-6, cup-4, W03F9.4, erd-2.1, hgo-1, tmem-231, bbs-1, lgc-20, F25E2.3, daf-10, dma-1, bro-1, nsy-4, his-41,
mls-1, nipi-4, dac-1, sgn-1, pfut-1, F59F5.3, dyf-18, srh-127, Y38C1AB.1, ift-74, osm-5, lpr-1, dyf-1, F48F7.3, hlh-8, F41E7.2, bbs-8, dsc-1, jbts-14, lin-44, lgc-23, fax-1, bus-18, Y71F9AR.2, F14B6.4,
ast-1, C56G2.4, egl-38, rrc-1, lgc-25, vps-25, F11A10.6, ift-20, lgc-44, E03H4.3, bre-1, srh-25, ZK792.7, mksr-1, nhr-23, ttr-52, lgc-34, K07C11.10, aptf-1, nhr-258, ets-5, mksr-2, gpa-17, cope-1, nmgp-1,
xbx-1, sym-2, unc-42, osm-12, rabr-1, gpa-9, lgc-28, dhhc-11, C47F8.5, B0205.4, C26C6.9, mul-1, ikb-1, vab-3, pha-2, bus-17, che-13, ric-19, slc-25A29, bus-22, sfrp-1, tba-6, bus-2, calf-1, osm-6,
lin-11, dyf-6, F57B9.1, daf-19, mdl-1, mig-17, mig-1, unc-86, R05G6.5, lpr-6, lim-4, nphp-1, lgc-27, aqp-4, let-4, T06A4.1, pgph-3, strm-1, lim-7, clhm-1, F49E12.10, nhx-1, W04G5.5, pst-2, unc-4,
hch-1, sup-9, atf-4, tbx-2, ceh-34, C55A6.7, unc-115, slc-17.1, nstp-10, decr-1.1, nas-6, ncap-1, col-76, mab-21, unc-38, unc-69, acr-14, pst-1, ces-1, cdh-3, T09F5.1, zipt-16, eat-2, T06C12.12, hlh-6,
B0198.3, C30A5.10, egl-46, exc-7, T15D6.5, aexr-2, W02B12.1, unc-14, cka-2, cdf-2, lpr-4, che-2, dhs-21, acr-7, nhx-9, twf-2, inpp-1, mps-2, tap-1, lin-31, abch-1, D1005.2, galt-1, F26E4.3, arl-3
